GO term: DNA strand elongation
Species: Bos taurus
Database: Gene Ontology annotations
Description: The DNA metabolic process in which an existing DNA strand is extended by activities including the addition of nucleotides to the 3' end of the strand.
Identifier: GO:0022616
Parent terms: is a DNA metabolic process
Child terms with annotated genes: DNA strand elongation involved in DNA replication (10); telomeric 3' overhang formation (3)
Aspect: biological process
Evidence codes: IEA electronic annotation

Genes annotated directly (1):
- TERT (telomerase reverse transcriptase): involved in, IEA

Further genes annotated to more specific terms (13):
DCLRE1B, DNA2, GINS1, LIG1, MCM3, MCM7, NBN, PCNA, POLD2, POLD3, POLE3, RAD50, RFC3
